Organism: Rattus norvegicus
Source: Gene Ontology annotations
Aspect: biological process
Evidence codes: ISO sequence orthology

Genes annotated directly (3):
- Acvr1 (activin A receptor type 1): involved in, ISO
- Ctnnb1 (catenin beta 1): acts upstream of or within, ISO
- Mapk8 (mitogen-activated protein kinase 8): acts upstream of or within, ISO

GO term: positive regulation of determination of dorsal identity
Any process that activates or increases the frequency, rate or extent of determination of dorsal identity.
Identifier: GO:2000017
Parent terms: is a positive regulation of developmental process; is a positive regulation of multicellular organismal process; is a regulation of determination of dorsal identity
Regulates: positively regulates determination of dorsal identity
